dislocation of the hip-dysmorphism syndrome
Homo sapiens, GenCC gene-disease validity submissions

Identifier: MONDO:0011081

Genes (1):
- TRIM33 (tripartite motif containing 33): supportive (autosomal recessive, Orphanet) PMID:39054052
